Organism: Schizosaccharomyces pombe
Source: Gene Ontology annotations
Aspect: molecular function
Evidence codes: EXP inferred from experiment; IBA biological aspect of ancestor; IDA direct assay; IEA electronic annotation; IGI genetic interaction; ISM sequence model; ISO sequence orthology; ISS sequence or structural similarity; NAS non-traceable author statement; TAS traceable author statement

Genes annotated directly (17):
- cdc28: enables, TAS PMID:8862522; IEA
- prp43: enables, IEA; ISO; ISS
- SPOM_SPAC694.02: enables, ISM
- rpm2: enables, IEA; ISS
- hrr1: enables, TAS PMID:15607976; IEA
- prp16: enables, IEA
- ucp12: enables, IEA; ISS
- dbl8: enables, ISO
- prp28 (U5 snRNP-associated protein Prp28): enables, IEA; ISS
- dhx29: enables, ISO
- uap56: enables, IGI with SGD:S000002242 PMID:11156603; IEA; IBA
- prh1: enables, IEA; ISO
- mrh5: enables, NAS; IEA; IBA
- mtr4: enables, EXP (part of RNA catabolic process) PMID:29906447; IEA; IBA
- dhx37: enables, IEA; ISO
- rqt2: enables, IEA; ISO
- ste13: enables, TAS PMID:8078473; IEA

Genes annotated directly: enables, IEA; ISO; IBA (12):
spb4, rok1, dbp9, has1, prp11, hca4, dbp6, dbp10, dbp7, tif1, dbp8, ddx27

Genes annotated directly: enables, IEA; IBA (10):
brr2 dbp2 dbp3 dbp5 fal1 mtl1 prp22 ski2 sum3 upf1

Genes annotated directly: enables, IEA; ISS; IBA (4):
rrp3 mss116 gih35 mak5

Shown not to apply (3):
- mcm6: enables, IDA PMID:16829518
- mcm4: enables, IDA PMID:16829518
- mcm7 (DNA replication licensing factor Mcm7): enables, IDA PMID:16829518

Complexes and other annotated entities (1):
- RNA-directed RNA polymerase complex: enables, NAS PMID:15607976

Further genes annotated to more specific terms (1):
sen1

GO term: RNA helicase activity
Unwinding of an RNA helix, driven by ATP hydrolysis.
Identifier: GO:0003724
Synonyms: ATP-dependent RNA helicase activity
Parent terms: is a helicase activity; is a ATP-dependent activity, acting on RNA; is a catalytic activity, acting on RNA
Child terms with annotated genes: 5'-3' RNA helicase activity (2); 3'-5' RNA helicase activity (1)
